GO term: negative regulation of autophagosome assembly
Species: Homo sapiens
Database: Gene Ontology annotations
Description: Any process that stops, prevents or reduces the frequency, rate or extent of autophagosome assembly.
Identifier: GO:1902902
Synonyms: down regulation of autophagic vacuole assembly; down regulation of autophagosome biosynthesis; down regulation of autophagosome formation; down-regulation of autophagic vacuole assembly; down-regulation of autophagosome biosynthesis; down-regulation of autophagosome formation
Parent terms: is a negative regulation of macroautophagy; is a negative regulation of organelle assembly; is a regulation of autophagosome assembly
Regulates: negatively regulates autophagosome assembly
Aspect: biological process
Evidence codes: IBA biological aspect of ancestor; IMP mutant phenotype

Genes annotated directly (11):
- FEZ1 (fasciculation and elongation protein zeta 1): involved in, IMP PMID:25495476
- FEZ2 (fasciculation and elongation protein zeta 2): involved in, IMP PMID:25495476
- LRRK2 (leucine rich repeat kinase 2): involved in, IMP PMID:23916833
- MTM1 (myotubularin 1): involved in, IBA
- NUPR1 (nuclear protein 1, transcriptional regulator): involved in, IMP PMID:20181828
- PHF23 (PHD finger protein 23): involved in, IMP PMID:25484098; IBA
- PINK1 (PTEN induced kinase 1): involved in, IMP PMID:19279012
- SCFD1 (sec1 family domain containing 1): involved in, IMP PMID:21242315
- SEC22B (SEC22 homolog B, vesicle trafficking protein): involved in, IMP PMID:21242315
- SMCR8 (SMCR8-C9orf72 complex subunit): involved in, IMP PMID:28195531
- TMEM39A (transmembrane protein 39A): involved in, IMP PMID:31806350; IBA
